GO term: acyl-L-homoserine-lactone lactonohydrolase activity
Species: Gallus gallus
Database: Gene Ontology annotations
Description: Catalysis of the reaction: H2O + an N-acyl-L-homoserine lactone = H+ + an N-acyl-L-homoserine.
Identifier: GO:0102007
Parent terms: is a lactonohydrolase activity
Aspect: molecular function
Evidence codes: IBA biological aspect of ancestor

Genes annotated directly (1):
- PON1 (paraoxonase 1): enables, IBA
